microRNA set: KCNS2
Species: Homo sapiens
Database: miEAA, miRTarBase mature

microRNAs (19):
hsa-miR-16-5p, hsa-miR-183-5p, hsa-miR-3671, hsa-miR-371a-5p, hsa-miR-371b-5p, hsa-miR-372-5p, hsa-miR-373-5p, hsa-miR-3913-3p, hsa-miR-489-3p, hsa-miR-548a-3p, hsa-miR-548ar-3p, hsa-miR-548az-3p, hsa-miR-548e-3p, hsa-miR-548f-3p, hsa-miR-5582-3p, hsa-miR-5583-3p, hsa-miR-616-5p, hsa-miR-6719-3p, hsa-miR-888-3p
